Phenotype: spontaneous chromosome breakage
Species: Mus musculus
Database: Mouse Genome Informatics, Mammalian Phenotype annotations of single-gene genotypes
Description: chromosome breakage due to inherent instability of chromosomes
Identifier: MP:0004029
Parent terms: is a chromosome breakage

Genes whose perturbation gives this phenotype (28):
- Lig4 (ligase IV, DNA, ATP-dependent): Lig4<tm2.1Fwa>/Lig4<tm2.1Fwa> PMID:20133615
- Fanci (Fanconi anemia, complementation group I): Fanci<tm1.1Itl>/Fanci<tm1.1Itl> PMID:31219578
- Rag1 (recombination activating 1): Rag1<tm1Jsek>/Rag1<tm1Jsek> PMID:19126872
- Trp53bp1 (transformation related protein 53 binding protein 1): Trp53bp1<Gt(OST94324)Lex>/Trp53bp1<Gt(OST94324)Lex> PMID:12578828
- Fen1 (flap structure specific endonuclease 1): Fen1<tm2.1Bhsh>/Fen1<tm2.1Bhsh> PMID:24608430; Fen1<tm2.1Bhsh>/Fen1<+> PMID:24608430
- Nhej1 (non-homologous end joining factor 1): Nhej1<tm1Fwa>/Nhej1<tm1Fwa> PMID:17360556; Nhej1<tm1Fwa>/Nhej1<tm1Fwa> PMID:18775323
- Rnf8 (ring finger protein 8): Rnf8<Gt(RRR260)Byg>/Rnf8<Gt(RRR260)Byg> PMID:20385750; Rnf8<Gt(AS0574)Wtsi>/Rnf8<Gt(AS0574)Wtsi> PMID:20385750
- Abraxas1 (BRCA1 A complex subunit): Abraxas1<tm1.1Bwng>/Abraxas1<tm1.1Bwng> PMID:25066119
- Cops5 (COP9 signalosome subunit 5): Cops5<tm1Fxc>/Cops5<tm1Fxc> PMID:20802511
- Neil2 (nei like 2 (E. coli)): Neil2<tm1.1Tkhz>/Neil2<tm1.1Tkhz> PMID:26245904
- Fancc (Fanconi anemia, complementation group C): Fancc<tm1Mgo>/Fancc<tm1Mgo> PMID:8704201
- Trp53 (transformation related protein 53): Trp53<tm4Xu>/Trp53<tm4Xu> PMID:17417627; Trp53<tm5Xu>/Trp53<tm5Xu> PMID:17417627
- Fanca (Fanconi anemia, complementation group A): Fanca<tm1Faw>/Fanca<tm1Faw> PMID:10915769
- Mcm8 (minichromosome maintenance 8 homologous recombination repair factor): Mcm8<tm1.1Geno>/Mcm8<tm1.1Geno> PMID:22771120
- Ccp110 (centriolar coiled coil protein 110): Ccp110<tm1.2Asw>/Ccp110<tm1.2Asw> PMID:26965371
- Atm (ataxia telangiectasia mutated): Atm<tm1Awb>/Atm<tm1Awb> PMID:19450527
- Rev3l (REV3 like, DNA directed polymerase zeta catalytic subunit): Rev3l<tm1Ndew>/Rev3l<tm1Ndew> PMID:11884603
- Mdc1 (mediator of DNA damage checkpoint 1): Mdc1<Gt(OST441263)Lex>/Mdc1<Gt(OST441263)Lex> PMID:16427009
- Recql (RecQ protein-like): Recql<tm1Pjb>/Recql<tm1Pjb> PMID:17158923
- Sirt6 (sirtuin 6): Sirt6<tm1Fwa>/Sirt6<tm1Fwa> PMID:16439206
- Mcm4 (minichromosome maintenance complex component 4): Mcm4<Sdla>/Mcm4<+> PMID:23133403
- Atr (ataxia telangiectasia and Rad3 related): Atr<tm1Ofc>/Atr<tm1Ofc> PMID:19620979
- Mcm9 (minichromosome maintenance 9 homologous recombination repair factor): Mcm9<Gt(XG743)Byg>/Mcm9<Gt(XG743)Byg> PMID:21987787; Mcm9<tm1.1Geno>/Mcm9<tm1.1Geno> PMID:22771120
- Pold3 (polymerase (DNA-directed), delta 3, accessory subunit): Pold3<em1Linl>/Pold3<+> PMID:29447390
- Myc (Myc proto-oncogene, bHLH transcription factor): Myc<tm39Mnz>/Myc<+> PMID:19070574
- Fancg (Fanconi anemia, complementation group G): Fancg<tm1Faw>/Fancg<tm1Faw> PMID:11823446; Fancg<tm1Ada>/Fancg<tm1Ada> PMID:11719385
- Xrcc4 (X-ray repair complementing 4): Xrcc4<tm1Fwa>/Xrcc4<tm1Fwa> PMID:17360556
- Lrguk (leucine-rich repeats and guanylate kinase domain containing): Lrguk<Kaos>/Lrguk<Kaos> PMID:25781171
